response to laminar fluid shear stress
Homo sapiens, miEAA, miRPathDB GO Biological process mature

microRNAs (9):
hsa-miR-185-5p hsa-miR-543 hsa-miR-200b-3p hsa-miR-663a hsa-miR-590-5p hsa-miR-92a-3p hsa-miR-145-5p hsa-miR-200c-3p hsa-miR-144-3p
